GO term: flavonoid metabolic process
Species: Canis lupus familiaris
Database: Gene Ontology annotations
Description: The chemical reactions and pathways involving flavonoids, a group of water-soluble phenolic derivatives containing a flavan skeleton including flavones, flavonols and flavanoids, and anthocyanins.
Identifier: GO:0009812
Synonyms: flavonoid metabolism
Parent terms: is a metabolic process
Child terms with annotated genes: flavonoid catabolic process (1); flavone metabolic process (1)
Aspect: biological process
Evidence codes: IEA electronic annotation

Genes annotated directly (2):
- SULT1C4 (sulfotransferase family 1C member 4): involved in, IEA
- SULT1B1 (sulfotransferase family 1B member 1): involved in, IEA

Further genes annotated to more specific terms (1):
- LCT (lactase)
